Pathway: heme degradation
Species: Mus musculus
Database: MouseCyc, ConsensusPathDB

Genes (4):
- Blvra (biliverdin reductase A)
- Blvrb (biliverdin reductase B)
- Hmox1 (heme oxygenase 1)
- Hmox2 (heme oxygenase 2)
